Organism: Drosophila melanogaster
Source: FlyEnrichr library GO Biological Process 2018
Set type: genes annotated to a Gene Ontology biological process

Genes (40):
- Rac1 (Rac1)
- Hph (HIF prolyl hydroxylase)
- Wdr24 (WD repeat domain 24)
- CycD (Cyclin D)
- Vang (Van Gogh)
- Pi3K92E (Phosphatidylinositol 3-kinase 92E)
- HDAC3 (Histone deacetylase 3)
- Ilp2 (Insulin-like peptide 2)
- Ras85D (Ras oncogene at 85D)
- stan (starry night)
- bun (bunched)
- dco (discs overgrown)
- Tcs5 (Threonyl-carbamoyl synthesis 5)
- Myc (Myc)
- Akt (Akt kinase)
- InR (Insulin-like receptor)
- mTor (mechanistic Target of rapamycin)
- shot (short stop)
- Torsin (torsin)
- Cdk4 (Cyclin-dependent kinase 4)
- pk (prickle)
- RagA-B (Ras-related GTP binding A/B)
- raptor (raptor)
- dar1 (dendritic arbor reduction 1)
- ey (eyeless)
- Orct2 (Organic cation transporter 2)
- Wnt5 (Wnt oncogene analog 5)
- sl (small wing)
- mRpL12 (mitochondrial ribosomal protein L12)
- fz (frizzled)
- Rheb (Ras homolog enriched in brain)
- srl (spargel)
- PIP4K (Phosphatidylinositol 5-phosphate 4-kinase)
- dsh (dishevelled)
- S6k (Ribosomal protein S6 kinase)
- CG7423 (uncharacterized protein)
- eIF4E1 (eukaryotic translation initiation factor 4E1)
- puf (puffyeye)
- Lnk (Lnk)
- vito (viriato)

Gene list: positive regulation of cell growth (GO:0030307)
